rpoN iModulon
Salmonella enterica Typhimurium LT2, iModulonDB, dataset core

Regulator: rpoN
Category: Uncharacterized
Overlap with the known regulon: precision 14%, recall 100%
Method: independent component analysis of an RNA expression compendium
Expression variance explained: 0.30%

Member genes:
- glnK (STM0462): regulatory protein P-II 2 [Transcription]
- amtB (STM0463): putative Amt family, ammonium transport protein [Inorganic ion transport and metabolism]
- gltK (STM0663): glutamate/aspartate transporter [Inorganic ion transport and metabolism]
- gltJ (STM0664): glutamate/aspartate transporter [Inorganic ion transport and metabolism]
- gltI (STM0665): glutamate/aspartate transporter [Amino acid transport and metabolism]
- glnQ (STM0828): glutamine high-affinity transporter [Amino acid transport and metabolism]
- glnP (STM0829): glutamine high-affinity transporter [Inorganic ion transport and metabolism]
- glnH (STM0830): glutamine high-affinity transporter [Amino acid transport and metabolism]
- argT (STM2355): lysine/arginine/ornithine transport protein [Amino acid transport and metabolism]
- glnG (STM4005): EBP family response regulator in two-component regulatory system with GlnL [Signal transduction mechanisms]
- glnL (STM4006): sensory kinase (phosphatase) in two-component regulatory system with GlnG (nitrogen regulator II, NRII) [Nucleotide transport and metabolism]
- glnA (STM4007): glutamine synthetase [Nucleotide transport and metabolism]
